Neutrophil Fat CL:0000775
Mus musculus, Enrichr library Tabula Muris

Set type: marker genes of a cell type
Resource: https://tabula-muris.ds.czbiohub.org/

Genes (65):
Adap1 Alox5ap Apobec1 Apoc2 Arhgef37 Atp1a3 Bst1 Cd244a Cd300a Cd300e Cd300ld Cd300lf Cd68 Clec12a Clec4d Clec4e Clec7a Csf1r Csf2ra Csf3r Cx3cr1 Cybb Dok3 F10 Fcer1g
Fgr Gpr141 Gpr35 Hck Hp Igsf6 Il1b Itgal Itgam Itgb2 Lcp2 Lilrb4a Lrrc25 Lst1 Mefv Mpeg1 Msr1 Myo1f Napsa Ncf2 Nfam1 Pilra Pirb Plbd1 Pld4
Pou2f2 Ptpro Rassf4 Rnf149 S100a4 Sema4d Slc11a1 Slc16a3 Slc2a6 Tifab Tlr7 Tpd52 Trem1 Treml4 Tyrobp
